# TG(15:0/18:1(11Z)/20:3n6)

Organism: Homo sapiens
Source: Harmonizome dataset HMDB Metabolites of Enzymes
Set type: metabolite
Association: protein-metabolite associations by manual literature curation
Measurement: association by literature curation

Genes (34):
- MOGAT1 (monoacylglycerol O-acyltransferase 1)
- MGLL (monoglyceride lipase)
- LIPA (lipase A, lysosomal acid type)
- LIPG (lipase G, endothelial type)
- PLB1 (phospholipase B1)
- CETP (cholesteryl ester transfer protein)
- MOGAT2 (monoacylglycerol O-acyltransferase 2)
- DGAT1 (diacylglycerol O-acyltransferase 1)
- SLC27A1 (solute carrier family 27 member 1)
- MTTP (microsomal triglyceride transfer protein)
- LIPE (lipase E, hormone sensitive type)
- CES1 (carboxylesterase 1)
- LIPC (lipase C, hepatic type)
- APOB (apolipoprotein B)
- CPT2 (carnitine palmitoyltransferase 2)
- DGAT2 (diacylglycerol O-acyltransferase 2)
- PNLIPRP1 (pancreatic lipase related protein 1)
- APOA4 (apolipoprotein A4)
- P4HB (prolyl 4-hydroxylase subunit beta)
- MOGAT3 (monoacylglycerol O-acyltransferase 3)
- APOC3 (apolipoprotein C3)
- CD36 (CD36 molecule (CD36 blood group))
- PNPLA4 (patatin like domain 4, phospholipase and triacylglycerol lipase)
- CPT1B (carnitine palmitoyltransferase 1B)
- PNLIP (pancreatic lipase)
- PNPLA3 (patatin like domain 3, 1-acylglycerol-3-phosphate O-acyltransferase)
- APOA5 (apolipoprotein A5)
- CPT1A (carnitine palmitoyltransferase 1A)
- APOE (apolipoprotein E)
- LPL (lipoprotein lipase)
- LIPF (lipase F, gastric type)
- APOA1 (apolipoprotein A1)
- PNLIPRP2 (pancreatic lipase related protein 2 (gene/pseudogene))
- CEL (carboxyl ester lipase)

Link: http://www.hmdb.ca/metabolites/HMDB43238
